Organism: Homo sapiens
Source: miEAA, GO Annotations indirect mature

microRNAs (18):
hsa-miR-6825-5p hsa-miR-4533 hsa-miR-218-5p hsa-miR-6876-5p hsa-miR-5584-3p hsa-miR-5698 hsa-miR-6844 hsa-miR-599 hsa-miR-4476 hsa-miR-4723-5p hsa-miR-766-5p hsa-miR-7111-5p hsa-miR-193b-3p hsa-miR-5192 hsa-miR-16-5p hsa-miR-7106-5p hsa-miR-6870-5p hsa-miR-4428

microRNA set: regulation of histone H4 acetylation (GO:0090239)
